Organism: Homo sapiens
Source: Enrichr library DGIdb Drug Targets 2024
Set type: protein targets of a drug or compound
Resource: https://dgidb.org/

Genes (13):
- SLCO1B1 (solute carrier organic anion transporter family member 1B1)
- CYP11B2 (cytochrome P450 family 11 subfamily B member 2)
- GRP (gastrin releasing peptide)
- APOA1 (apolipoprotein A1)
- TBXA2R (thromboxane A2 receptor)
- GNB3 (G protein subunit beta 3)
- SCNN1G (sodium channel epithelial 1 subunit gamma)
- SLC12A1 (solute carrier family 12 member 1)
- ADD1 (adducin 1)
- TAC1 (tachykinin precursor 1)
- SLC12A3 (solute carrier family 12 member 3)
- NPPA-AS1 (NPPA antisense RNA 1)
- ACE (angiotensin I converting enzyme)

Gene set: FUROSEMIDE
